GO term: RNA polymerase III type 1 promoter sequence-specific DNA binding
Species: Macaca mulatta
Database: Gene Ontology annotations
Description: Binding to a sequence of DNA that is a part of a type 1 promoter that controls transcription by RNA polymerase III. Type 1 promoters are found in 5S rRNA genes, downstream of the transcription start site within the sequence of the mature RNA, and require TFIIIA for recognition.
Identifier: GO:0001002
Parent terms: is a RNA polymerase III cis-regulatory region sequence-specific DNA binding; is a 5S rDNA binding
Aspect: molecular function
Evidence codes: IBA biological aspect of ancestor; IEA electronic annotation

Genes annotated directly (3):
- GTF3C2 (general transcription factor IIIC subunit 2): contributes to, IBA
- MAF1 (MAF1 negative regulator of RNA polymerase III): enables, IEA
- MTOR (mechanistic target of rapamycin kinase): enables, IEA
